pointed-end actin filament capping (GO:0051694)
Mus musculus, miEAA, GO Annotations indirect mature

microRNAs (5):
mmu-miR-124-3p, mmu-miR-145a-5p, mmu-miR-3071-5p, mmu-miR-329-3p, mmu-miR-362-3p
